Organism: Mus musculus
Source: Gene Ontology annotations
Aspect: molecular function
Evidence codes: IDA direct assay; IEA electronic annotation; ISO sequence orthology

Genes annotated directly (1):
- Il3ra: enables, IDA PMID:19109256; IEA; ISO

GO term: interleukin-3 receptor activity
Combining with interleukin-3 and transmitting the signal from one side of the membrane to the other to initiate a change in cell activity.
Identifier: GO:0004912
Synonyms: IL-3 receptor activity; IL-3R
Parent terms: is a cytokine receptor activity
